# apoptotic process

Organism: Caenorhabditis elegans
Source: Gene Ontology annotations
Aspect: biological process
Evidence codes: IBA biological aspect of ancestor; IEA electronic annotation; IGI genetic interaction; IMP mutant phenotype; TAS traceable author statement

A programmed cell death process which begins when a cell receives an internal (e.g. DNA damage) or external signal (e.g. an extracellular death ligand), and proceeds through a series of biochemical events (signaling pathway phase) which trigger an execution phase. The execution phase is the last step of an apoptotic process, and is typically characterized by rounding-up of the cell, retraction of pseudopodes, reduction of cellular volume (pyknosis), chromatin condensation, nuclear fragmentation (karyorrhexis), plasma membrane blebbing and fragmentation of the cell into apoptotic bodies. When the execution phase is completed, the cell has died.

Genes annotated directly (22):
- brc-1 (Breast cancer type 1 susceptibility protein homolog;RING-type E3 ubiquitin transferase BRCA1): involved in, IMP PMID:18219312
- cdl-1 (Histone RNA hairpin-binding protein): involved in, IMP PMID:11782412
- ced-11 (Protein ced-11): involved in, IGI with ced-3 PMID:10581274
- ced-2 (Cell death abnormality protein 2;SH3 domain-containing protein): involved in, IMP PMID:6857247
- ced-3 (Cell death protein 3 subunit p17): involved in, IGI with ced-4 PMID:10101135; IGI with ced-4, ced-9 PMID:10101135; IMP (occurs in germ line; happens during defense response to Gram-negative bacterium) PMID:11226309; IMP PMID:25432023; 4 more
- ced-4 (Cell death protein 4): involved in, IGI with ced-9, ced-3, ced-3 PMID:10101135; IMP (occurs in germ line; happens during defense response to Gram-negative bacterium) PMID:11226309; IMP PMID:1286611; IMP PMID:27723735; 1 more
- ced-9 (Apoptosis regulator ced-9): involved in, IGI with ced-4, ced-3 PMID:10101135; IMP (occurs in germ line; happens during defense response to Gram-negative bacterium) PMID:11226309
- ces-2 (Transcription factor ces-2): involved in, IMP PMID:1794327
- cnt-1 (ANK_REP_REGION domain-containing protein;Arf-GAP with coiled-coil, ANK repeat and PH domain-containing protein 2;Truncated cnt-1): involved in, IGI with ced-3 PMID:25383666; IGI with ced-4 PMID:25383666; IMP PMID:25383666
- cyn-13 (Peptidyl-prolyl cis-trans isomerase;Peptidyl-prolyl cis-trans isomerase E): involved in, IGI with ced-3 PMID:12718884
- dap-3 (Small ribosomal subunit protein mS29): involved in, IEA
- dct-1 (NIP3 homolog): involved in, IMP PMID:11114722
- dpff-1 (Zinc finger protein dpff-1): involved in, IGI with cep-1 (occurs in germ cell) PMID:28940692; IMP (occurs in germ cell) PMID:28940692
- drp-1 (Dynamin-1-like protein drp-1): involved in, IGI with ced-4 PMID:18722182
- egl-1 (Programmed cell death activator egl-1): involved in, IMP (occurs in germ line; happens during defense response to Gram-negative bacterium) PMID:11226309
- egl-38 (Paired box protein 5 homolog): involved in, IMP (occurs in germ line; occurs in somatic cell) PMID:17021039
- fis-2 (FIS1-related protein fis-2): involved in, IGI with ced-9 PMID:18722182
- klf-1 (Kruppel-like factor 1): involved in, IMP PMID:18680432
- ndx-4 (Bis(5'-nucleosyl)-tetraphosphatase): involved in, TAS PMID:11937063
- pax-2 (Paired box protein 2 homolog): involved in, IMP (occurs in germ line; occurs in somatic cell) PMID:17021039
- sav-1 (Protein salvador homolog 1): involved in, IEA
- Y77E11A.12 (GRAM domain-containing protein): involved in, IEA

Genes annotated directly: involved in, IBA (19):
- asp-8 (Peptidase A1 domain-containing protein)
- asp-12 (Peptidase A1 domain-containing protein)
- asp-14 (Peptidase A1 domain-containing protein)
- asp-6 (Aspartic protease 6)
- asp-17 (Aspartic protease 17)
- asp-18 (Peptidase A1 domain-containing protein)
- asp-1 (Aspartic protease 1)
- asp-15 (Peptidase A1 domain-containing protein)
- wah-1 (Pyr_redox_2 domain-containing protein)
- hrg-7 (Aspartic protease 10)
- asp-3 (Aspartic protease 3)
- asp-16 (Peptidase A1 domain-containing protein)
- asp-7 (Peptidase A1 domain-containing protein)
- asp-19 (Peptidase A1 domain-containing protein)
- asp-4 (Aspartic protease 4)
- asp-2 (Peptidase A1 domain-containing protein)
- asp-5 (Peptidase A1 domain-containing protein)
- asp-13 (Peptidase A1 domain-containing protein)
- asp-9 (Peptidase A1 domain-containing protein)

Further genes annotated to more specific terms (44):
cdk-5, cbp-1, miro-1, crn-7, sir-2.1, msh-2, akt-1, prmt-5, crn-6, crn-4, dcr-1, ced-12, rad-51, crn-1, ham-1, ttr-52, ced-13, lst-4, nuc-1, crn-2, cep-1, dap-1, F54B8.4, cps-6, Y39B6A.34,
mrt-2, hsp-60, crn-5, ced-8, uri-1, ape-1, snx-1, crn-3, snx-6, eor-1, ced-7, Y66D12A.21, tank-1, F20D6.11, ced-1, tbx-2, ced-6, gen-1, scrm-1

Identifier: GO:0006915
Synonyms: apoptotic cell death; apoptotic programmed cell death; programmed cell death by apoptosis
Parent terms: is a programmed cell death
Child terms with annotated genes: apoptotic mitochondrial changes (6); neuron apoptotic process (4); apoptotic signaling pathway (19); execution phase of apoptosis (19); apoptotic process involved in development (11)
